Set: phospholipase activity
Species: Homo sapiens
Database: Harmonizome dataset GO Molecular Function Annotations 2023
Description: Catalysis of the hydrolysis of a glycerophospholipid. (Gene Ontology, GO_0004620)
Link: http://amigo.geneontology.org/amigo/term/GO:0004620
Set type: molecular function
Association: gene-molecular function associations from curated gene annotations
Measurement: association by literature curation

Genes (78):
PLA2G10, NAPEPLD, PLA1A, PLA2G4A, PLCB3, LIPI, SMPDL3A, PNPLA7, PLA2G1B, MGLL, PLCE1, ENPP2, PLA2G4F, PNPLA4, PNLIPRP2, GDE1, ABHD12B, NOTUM, PLAAT5, PLA2G4E, PITPNM3, PLAAT3, ABHD16A, GDPD1, LIPG,
ENPP7, PLCB1, PLA2G4D, PLB1, SMPD2, GPLD1, PLAAT4, PNPLA3, PDIA3, ASPG, ABHD3, PLA2G2A, PNPLA6, PLBD2, LGALS13, ABHD4, PLD3, DDHD1, ABHD16B, PLBD1, LYPLAL1, PLA2G4B, PLA2G12A, PRDX6, PLCG2,
LYPLA1, PLA2G15, ABHD12, PLCL1, LYPLA2, PLAAT2, LIPC, PLD1, PLA2G4C, PLAAT1, SMPD3, PLCB2, PLA2G2F, PLA2G2D, SMPD1, PNPLA2, LCP1, PLD6, PLCG1, PLA2G2E, SMPD4, PLD4, PLCB4, PLA2G6, CLC,
SACK1B, PLD2, GDPD3
